Organism: Homo sapiens
Source: ChEA3 tissue library, pancreas
Content: genes co-expressed with the factor in samples of this tissue

Co-expressed genes (300):
SUV39H1, MCM2, CCDC86, POC1A, ADISSP, PLK1, RGS9BP, POLA2, ZNF695, CDC20, FANCG, GFY, CATSPERZ, YIF1B, RITA1, H2AX, SRM, MRPS12, RRP9, PUF60, SH2D5, RPL41P2, CDC25A, WDR62, NLE1,
CDCA5, MYBL2, DPF2, RASGEF1C, SARS2, KIFC1, CYC1, RNASEH2A, TM4SF19, PSRC1, DLX4, NAA10, HMGA1P1, FASTKD4, CENPO, SDHAP3, BYSL, VSTM1, SIRT2, PA2G4, HASPIN, TUBA1B, FAM53A, DPH2, PPP2R5D,
GRHPR, LRFN1, CTPS1, CCNE1, KIF2C, SMYD5, ARMC6, PRELID1, TSPAN4, FDX1P1, RP11-96L14.7, ESPL1, DAMA-236L13.20, TUBA1C, CHAF1B, RNF26, CDCA4, XYLB, MRPL12, RP11-889L3.4, NUP93, LRRC46, NCAPD3, DLX2, PGAM5,
RPSAP14, HAUS8, SNRPB, DLK2, NCAPH, CTC-232H10.1, ENO1, KIF22, PSMD13, SAC3D1, EIF3FP3, IPO4, KIF17, RUVBL2, CSPG5, IFRD2, CDT1, RAD54L, RPUSD4, ALYREF, WRAP53, GDF1, GRK6P1, BRME1, CIB2,
CENPA, TK1, ELK1, RP11-438P9.1, RPS5P2, PSMD8, TIMCCP1, WNT5B, TOMM40, SDHA, ALOXE3, SPAG5, NF2, CENPM, RPUSD3, RACGAP1, TP53, EIF5A, SPC24, SMIM45, FAM86C1P, EMD, TRAIP, PFN1P1, SLC47A1,
PSMD2, RPL12P14, STIP1P3, SMPD2, LHX2, PPP1CA, ABC13-47656900H15.1, LRWD1, ERAL1, TEDC2, DCPS, SLC30A3, NOC2L, CCNF, OPRL1, FBXO17, BIRC5, PPIAP3, HMGN2P3, PTDSS2, UBE2SP1, TYMS, ENHO, CDCA8, RUMY2,
HSPA9P1, FANCE, DTYMK, PCOLCE2, MRTO4, GTSE1, CHEK1, HNRNPLP2, RP11-34P1.2, DHX37, CIMAP1D, RAD51, CDK4, WDR46, OTX1, AURKB, KIF24, GINS1, RPL29P7, ELMOD1, NEU3, ARHGEF39, GPR137, NKX2-8, THOP1,
PHF19, RP13-395E19.2, SENP3, ACTL8, U2AF2, ZIC2, ST6GALNAC4, ORC1, RP11-496I2.5, GOT2P2, MCM7, UNG, STIP1, MCM5, PGAM1, RUMY1, GAREM2, CNN2P4, SKA1, RP11-309L24.6, VARS1, ACOT7, RP11-110J1.2, RPS16P9, EIF4A1P5,
RUMY4, MRGBP, GEMIN4, ISOC2, DAGLB, TRIP13, IMP4, RPL8, RRP12, PRR19, CDC25B, UBQLN4P1, POLD2, CABYR, EPOP, ADAM11, CAD, NOP56P1, LRRC20, RP5-1057J7.1, FEN1, MRPL37, VAX1, E2F1, NABP2,
NOC2LP2, DPP3, TROAP, FOSL1, SPINDOC, OSTF1P1, SHC1, CEP72, AC243587.1, HMGN2P5, TACC3, EEF1DP1, HMX2, PKN3, BCL2L12, LDHAP3, BANF1, CTC-360G5.8, TXNRD2, CHST14, RFT1, TIMELESS, MICB, CFL1, PRR3,
RNH1, LMNB2, NAT10, SYCE2, CTU2, RPS26P6, AC024592.12, QPCTL, RGS20, ELAC2, ERCC2, KCNJ5-AS1, B4GALNT1, HROB, TPX2, MRPL49, HMBS, TIMM50, UBE2M, PMS2, ADRM1, PTDSS1, GOT2P3, CENPI, RHEBL1,
PUS1, ERFE, TM4SF19-DYNLT2B, POLR1E, TUBB4B, CCT3, AL356585.1, AL356585.2, CENPH, SLC25A22, DRAP1, RP5-1009N12.1, RBFA, MAP3K14, AC004231.7, RP5-1099D15.1, MRPL11, MCTS2, RPL29P30, RP11-101E3.5, SLC35F2, NELFE, AC005722.4, FBXO6, PRMT5

Transcription factor: DPF1 (double PHD fingers 1)
